Organism: Homo sapiens
Source: miEAA, miRPathDB GO Biological process mature

microRNAs (79):
hsa-miR-144-3p, hsa-miR-138-5p, hsa-miR-422a, hsa-miR-376c-3p, hsa-miR-647, hsa-miR-625-3p, hsa-miR-125b-1-3p, hsa-miR-155-5p, hsa-miR-30a-5p, hsa-miR-149-5p, hsa-miR-124-3p, hsa-miR-486-5p, hsa-miR-218-5p, hsa-miR-146a-5p, hsa-miR-5003-5p, hsa-miR-21-5p, hsa-miR-1255b-5p, hsa-miR-106a-5p, hsa-miR-1255a, hsa-miR-185-5p, hsa-miR-126-3p, hsa-miR-203a-3p, hsa-miR-152-3p, hsa-miR-1-3p, hsa-miR-604,
hsa-miR-7-1-3p, hsa-miR-125a-5p, hsa-miR-101-3p, hsa-miR-31-3p, hsa-miR-199a-3p, hsa-miR-509-3-5p, hsa-miR-132-3p, hsa-miR-23a-3p, hsa-miR-452-5p, hsa-miR-574-3p, hsa-miR-4456, hsa-miR-1181, hsa-miR-451a, hsa-miR-128-3p, hsa-miR-22-3p, hsa-miR-23b-3p, hsa-miR-518a-5p, hsa-miR-139-5p, hsa-miR-223-3p, hsa-miR-543, hsa-miR-206, hsa-miR-148a-3p, hsa-miR-224-5p, hsa-miR-153-3p, hsa-miR-199a-5p,
hsa-miR-31-5p, hsa-miR-29c-3p, hsa-miR-200c-3p, hsa-miR-26a-5p, hsa-miR-184, hsa-miR-29b-1-5p, hsa-miR-143-3p, hsa-miR-9-5p, hsa-miR-182-5p, hsa-miR-140-5p, hsa-miR-29b-3p, hsa-miR-27a-3p, hsa-miR-29a-3p, hsa-miR-204-5p, hsa-miR-34a-5p, hsa-miR-135a-5p, hsa-miR-663a, hsa-miR-145-5p, hsa-miR-34c-5p, hsa-miR-200b-3p, hsa-miR-448, hsa-miR-429, hsa-miR-17-3p, hsa-miR-630, hsa-miR-133b,
hsa-miR-133a-5p, hsa-miR-6825-3p, hsa-miR-205-5p, hsa-miR-181a-5p

microRNA set: positive regulation of cell migration
